Organism: Homo sapiens
Source: Human Protein Atlas (part 2 of 2)

Genes, continued:
- LILRB2: (group enriched, 50.8 nCPM)
- LILRB3: (cell type enriched, 26.1 nCPM)
- LIM2: (cell type enhanced, 1.4 nCPM)
- LIMD2: (cell type enhanced, 2.8 nCPM)
- LIME1: (cell type enriched, 2.9 nCPM)
- LIPN: (cell type enriched, 12.0 nCPM)
- LITAF: (cell type enhanced, 212.6 nCPM)
- LLGL2: (cell type enhanced, 72.5 nCPM)
- LPAR2: (cell type enhanced, 15.8 nCPM)
- LRRC25: (group enriched, 15.7 nCPM)
- LSP1: (cell type enriched, 143.8 nCPM)
- LST1: (group enriched, 72.3 nCPM)
- LTA: (cell type enriched, 2.6 nCPM)
- LTB (lymphotoxin beta): (cell type enriched, 116.4 nCPM)
- LTB4R: (cell type enhanced, 21.5 nCPM)
- LY75: (group enriched, 73.9 nCPM)
- LY9 (lymphocyte antigen 9): (cell type enriched, 105.7 nCPM)
- LYAR: (cell type enhanced, 33.3 nCPM)
- LYN: (group enriched, 398.7 nCPM)
- LYPD2: (cell type enriched, 9.0 nCPM)
- LYZ: (cell type enriched, 94.3 nCPM)
- MACC1: (cell type enhanced, 6.6 nCPM)
- MAFB: (group enriched, 23.5 nCPM)
- MAP3K8: (cell type enhanced, 104.3 nCPM)
- MAP4K1: (group enriched, 48.2 nCPM)
- MAPKAPK3: (cell type enhanced, 35.7 nCPM)
- MARCO: (cell type enhanced, 3.8 nCPM)
- MATK: (cell type enhanced, 70.3 nCPM)
- MBNL1: (cell type enhanced, 3652.7 nCPM)
- MBNL3: (cell type enhanced, 109.1 nCPM)
- MBOAT1: (cell type enhanced, 64.8 nCPM)
- MBOAT4: (cell type enhanced, 2.3 nCPM)
- MCL1: (cell type enhanced, 128.3 nCPM)
- MCM5: (cell type enhanced, 13.2 nCPM)
- MCOLN2: (cell type enriched, 62.9 nCPM)
- MCTP2: (cell type enhanced, 411.1 nCPM)
- MCUB (mitochondrial calcium uniporter dominant negative subunit beta): (cell type enhanced, 161.0 nCPM)
- MDFIC: (cell type enhanced, 692.1 nCPM)
- MEFV: (cell type enriched, 8.9 nCPM)
- METRNL: (cell type enhanced, 61.5 nCPM)
- MFNG: (cell type enhanced, 32.5 nCPM)
- MIA: (cell type enhanced, 2.4 nCPM)
- MICB: (cell type enhanced, 15.2 nCPM)
- MKI67: (cell type enriched, 2.9 nCPM)
- MLKL: (group enriched, 28.3 nCPM)
- MMP23B: (cell type enhanced, 2.0 nCPM)
- MMP25: (cell type enhanced, 15.3 nCPM)
- MPEG1: (group enriched, 22.4 nCPM)
- MPO: (cell type enhanced, 2.5 nCPM)
- MPZL3: (cell type enriched, 81.8 nCPM)
- MR1: (cell type enhanced, 48.9 nCPM)
- MS4A1: (cell type enriched, 50.1 nCPM)
- MS4A4E: (group enriched, 12.8 nCPM)
- MS4A7: (group enriched, 8.3 nCPM)
- MSN: (cell type enhanced, 365.0 nCPM)
- MTFP1: (cell type enhanced, 12.9 nCPM)
- MVP: (cell type enhanced, 46.1 nCPM)
- MX2: (group enriched, 60.0 nCPM)
- MYBL1: (cell type enriched, 367.6 nCPM)
- MYD88: (cell type enhanced, 19.9 nCPM)
- MYH9: (cell type enhanced, 332.7 nCPM)
- MYL12A: (cell type enhanced, 218.0 nCPM)
- MYO1F: (group enriched, 391.8 nCPM)
- MYO1G: (cell type enriched, 72.2 nCPM)
- MZB1: (group enriched, 7.6 nCPM)
- NAALADL1: (cell type enhanced, 6.2 nCPM)
- NABP1: (group enriched, 145.7 nCPM)
- NAMPT: (group enriched, 356.8 nCPM)
- NBEAL2: (cell type enhanced, 65.9 nCPM)
- NBPF19: (cell type enhanced, 21.8 nCPM)
- NCF1: (group enriched, 17.8 nCPM)
- NCF2 (neutrophil cytosolic factor 2): (group enriched, 22.8 nCPM)
- NCF4: (group enriched, 8.7 nCPM)
- NCKAP1L: (group enriched, 155.6 nCPM)
- NCR1: (cell type enriched, 32.4 nCPM)
- NCR3: (cell type enriched, 22.8 nCPM)
- NDC80: (group enriched, 8.8 nCPM)
- NEDD9: (group enriched, 471.4 nCPM)
- NEIL3: (cell type enhanced, 1.8 nCPM)
- NFAM1: (group enriched, 16.9 nCPM)
- NFATC1: (cell type enhanced, 46.4 nCPM)
- NFATC2: (cell type enhanced, 424.4 nCPM)
- NFATC3: (cell type enhanced, 314.3 nCPM)
- NFE2 (nuclear factor, erythroid 2): (group enriched, 2.8 nCPM)
- NFKB2: (cell type enhanced, 9.8 nCPM)
- NFKBID (NFKB inhibitor delta): (cell type enhanced, 30.5 nCPM)
- NHERF1: (cell type enhanced, 75.2 nCPM)
- NIBAN1: (cell type enhanced, 227.2 nCPM)
- NIBAN3: (cell type enhanced, 9.9 nCPM)
- NKG7: (cell type enriched, 512.2 nCPM)
- NLRC3: (cell type enriched, 91.1 nCPM)
- NLRC5: (cell type enhanced, 200.4 nCPM)
- NLRP1: (group enriched, 187.7 nCPM)
- NLRP12: (cell type enhanced, 7.8 nCPM)
- NLRP6: (cell type enriched, 2.8 nCPM)
- NLRP7: (cell type enhanced, 2.6 nCPM)
- NME8: (cell type enhanced, 1.2 nCPM)
- NMI: (cell type enhanced, 32.2 nCPM)
- NMUR1: (cell type enriched, 18.5 nCPM)
- NOD2: (cell type enriched, 15.2 nCPM)
- NOP53: (cell type enhanced, 134.9 nCPM)
- NUAK2: (cell type enhanced, 11.1 nCPM)
- NUGGC: (cell type enriched, 15.4 nCPM)
- NUP210: (cell type enhanced, 184.7 nCPM)
- OAS2: (cell type enhanced, 28.1 nCPM)
- OASL: (group enriched, 21.1 nCPM)
- OR10AC1: (cell type enhanced, 2.1 nCPM)
- OR4D1: (cell type enhanced, 1.3 nCPM)
- ORAI1: (cell type enhanced, 36.6 nCPM)
- OSCAR: (cell type enhanced, 11.7 nCPM)
- OSM: (group enriched, 3.5 nCPM)
- OSTF1 (osteoclast stimulating factor 1): (cell type enhanced, 166.4 nCPM)
- OXNAD1: (cell type enhanced, 322.0 nCPM)
- P2RX1: (group enriched, 21.4 nCPM)
- P2RY10 (P2Y receptor family member 10): (cell type enriched, 43.8 nCPM)
- P2RY8: (cell type enriched, 2.3 nCPM)
- PADI4: (cell type enhanced, 4.7 nCPM)
- PARP12: (cell type enhanced, 53.4 nCPM)
- PARP14: (cell type enhanced, 183.5 nCPM)
- PARP15: (cell type enriched, 126.0 nCPM)
- PARP4: (cell type enhanced, 162.4 nCPM)
- PARP8: (cell type enhanced, 1862.4 nCPM)
- PARVG: (group enriched, 73.3 nCPM)
- PATL2: (cell type enhanced, 50.4 nCPM)
- PAX5: (cell type enriched, 16.1 nCPM)
- PBXIP1: (cell type enhanced, 75.5 nCPM)
- PCED1B: (cell type enhanced, 404.8 nCPM)
- PCP2: (cell type enhanced, 1.3 nCPM)
- PDCD1: (cell type enriched, 25.4 nCPM)
- PDE7A: (cell type enhanced, 830.0 nCPM)
- PEAK3: (cell type enhanced, 2.6 nCPM)
- PECAM1 (platelet and endothelial cell adhesion molecule 1): (cell type enhanced, 107.9 nCPM)
- PFN1: (cell type enhanced, 353.3 nCPM)
- PGGHG: (cell type enhanced, 72.3 nCPM)
- PGLYRP2: (cell type enhanced, 3.7 nCPM)
- PHF19: (cell type enhanced, 27.8 nCPM)
- PIEZO1: (cell type enhanced, 64.2 nCPM)
- PIGR: (cell type enhanced, 1.2 nCPM)
- PIK3AP1: (group enriched, 148.9 nCPM)
- PIK3CD: (group enriched, 245.1 nCPM)
- PIK3CG: (group enriched, 90.7 nCPM)
- PIK3R5: (group enriched, 339.9 nCPM)
- PIM1: (cell type enriched, 77.2 nCPM)
- PIM2: (cell type enhanced, 16.1 nCPM)
- PIP4K2A: (cell type enhanced, 1473.1 nCPM)
- PLAAT4: (cell type enriched, 56.1 nCPM)
- PLAC8: (cell type enriched, 141.4 nCPM)
- PLAUR: (cell type enhanced, 49.2 nCPM)
- PLBD1: (group enriched, 10.4 nCPM)
- PLCB2: (cell type enhanced, 47.2 nCPM)
- PLCG2: (group enriched, 164.5 nCPM)
- PLCXD2: (cell type enhanced, 53.1 nCPM)
- PLEK: (group enriched, 105.9 nCPM)
- PLEKHA2: (cell type enhanced, 222.3 nCPM)
- PLEKHF1: (cell type enhanced, 36.4 nCPM)
- PLEKHG7: (cell type enhanced, 2.4 nCPM)
- PLEKHN1: (cell type enhanced, 1.8 nCPM)
- PLP2: (cell type enhanced, 36.6 nCPM)
- PPM1M: (cell type enhanced, 20.8 nCPM)
- PPP1R18: (cell type enhanced, 71.2 nCPM)
- PRB3: (cell type enhanced, 1.0 nCPM)
- PRDM1: (cell type enhanced, 94.9 nCPM)
- PREX1 (phosphatidylinositol-3,4,5-trisphosphate dependent Rac exchange factor 1): (cell type enhanced, 423.5 nCPM)
- PRF1: (cell type enriched, 262.5 nCPM)
- PRKCH: (group enriched, 1439.9 nCPM)
- PRKCQ: (cell type enhanced, 413.7 nCPM)
- PRKD2 (protein kinase D2): (cell type enhanced, 61.6 nCPM)
- PRKX: (cell type enhanced, 109.7 nCPM)
- PRMT2IP: (cell type enhanced, 13.4 nCPM)
- PRR5: (cell type enhanced, 79.9 nCPM)
- PRR5L: (cell type enhanced, 160.0 nCPM)
- PRSS21: (cell type enriched, 2.4 nCPM)
- PRSS57: (cell type enriched, 4.1 nCPM)
- PSD4 (pleckstrin and Sec7 domain containing 4): (cell type enhanced, 53.0 nCPM)
- PSMB10: (cell type enhanced, 4.9 nCPM)
- PSMB8: (cell type enhanced, 52.0 nCPM)
- PSMB9 (proteasome 20S subunit beta 9): (cell type enhanced, 99.2 nCPM)
- PSME1: (cell type enhanced, 69.8 nCPM)
- PSTPIP1: (cell type enriched, 79.9 nCPM)
- PSTPIP2: (cell type enhanced, 94.6 nCPM)
- PTER: (group enriched, 46.8 nCPM)
- PTGDR: (group enriched, 251.6 nCPM)
- PTGER2 (prostaglandin E receptor 2): (cell type enriched, 55.3 nCPM)
- PTGER4: (cell type enriched, 81.0 nCPM)
- PTGIR: (cell type enhanced, 5.2 nCPM)
- PTP4A2: (cell type enhanced, 124.8 nCPM)
- PTPN22 (protein tyrosine phosphatase non-receptor type 22): (cell type enriched, 298.6 nCPM)
- PTPN6: (cell type enhanced, 65.7 nCPM)
- PTPN7: (cell type enhanced, 105.7 nCPM)
- PTPRC: (group enriched, 3019.5 nCPM)
- PTPRCAP: (cell type enriched, 248.6 nCPM)
- PXN: (cell type enhanced, 119.9 nCPM)
- PYCARD: (group enriched, 32.9 nCPM)
- PYHIN1 (pyrin and HIN domain family member 1): (cell type enriched, 320.3 nCPM)
- PZP: (group enriched, 66.1 nCPM)
- RAB11FIP1: (group enriched, 93.4 nCPM)
- RAB27A: (cell type enhanced, 257.2 nCPM)
- RAB29: (cell type enhanced, 52.9 nCPM)
- RAB8B: (cell type enhanced, 374.6 nCPM)
- RAC2: (cell type enriched, 173.0 nCPM)
- RAP1B (RAP1B, member of RAS oncogene family): (cell type enhanced, 577.7 nCPM)
- RARA: (cell type enhanced, 42.4 nCPM)
- RASA3: (cell type enhanced, 305.0 nCPM)
- RASAL3: (group enriched, 97.9 nCPM)
- RASGRP1: (cell type enhanced, 303.0 nCPM)
- RASGRP4: (group enriched, 5.3 nCPM)
- RASSF1: (cell type enhanced, 158.3 nCPM)
- RASSF2: (group enriched, 53.5 nCPM)
- RASSF3: (group enriched, 300.1 nCPM)
- RASSF5: (cell type enhanced, 112.8 nCPM)
- RBM38: (cell type enhanced, 40.4 nCPM)
- RCAN3: (cell type enhanced, 90.2 nCPM)
- RCSD1: (cell type enhanced, 311.6 nCPM)
- REL: (cell type enhanced, 197.7 nCPM)
- RELT: (cell type enhanced, 23.6 nCPM)
- RESF1: (cell type enhanced, 510.8 nCPM)
- RFLNB: (group enriched, 39.0 nCPM)
- RGL4: (cell type enhanced, 9.1 nCPM)
- RGS14: (cell type enhanced, 34.7 nCPM)
- RGS19 (regulator of G protein signaling 19): (group enriched, 46.4 nCPM)
- RGS2: (cell type enhanced, 58.2 nCPM)
- RHEX: (cell type enhanced, 2.0 nCPM)
- RHOF (ras homolog family member F, filopodia associated): (cell type enhanced, 50.8 nCPM)
- RHOG: (cell type enhanced, 54.3 nCPM)
- RHOH: (cell type enriched, 344.2 nCPM)
- RIN3: (group enriched, 336.1 nCPM)
- RINL: (cell type enhanced, 16.5 nCPM)
- RIPK3: (group enriched, 6.7 nCPM)
- RIPOR2: (cell type enhanced, 881.8 nCPM)
- RLN1: (cell type enhanced, 1.6 nCPM)
- RNF122: (cell type enhanced, 16.2 nCPM)
- RNF125: (cell type enhanced, 177.7 nCPM)
- RNF166: (group enriched, 84.4 nCPM)
- RNF213: (cell type enhanced, 508.8 nCPM)
- RNPEPL1: (cell type enhanced, 56.7 nCPM)
- RPL13 (ribosomal protein L13): (cell type enhanced, 812.8 nCPM)
- RPL13A: (cell type enhanced, 321.0 nCPM)
- RPL18: (cell type enhanced, 560.2 nCPM)
- RPL28: (cell type enhanced, 980.8 nCPM)
- RPLP0: (cell type enhanced, 178.0 nCPM)
- RPS19: (cell type enhanced, 623.2 nCPM)
- RPS2 (ribosomal protein S2): (cell type enhanced, 451.6 nCPM)
- RPS28: (cell type enhanced, 831.1 nCPM)
- RPS3: (cell type enhanced, 412.2 nCPM)
- RPS5: (cell type enhanced, 253.5 nCPM)
- RPS6KA1: (cell type enhanced, 62.6 nCPM)
- RPSA: (cell type enhanced, 437.1 nCPM)
- RRM2: (cell type enhanced, 13.3 nCPM)
- RTP4: (cell type enhanced, 5.1 nCPM)
- RUNX1: (group enriched, 976.9 nCPM)
- RUNX3: (cell type enriched, 360.7 nCPM)
- S100A10: (cell type enhanced, 96.3 nCPM)
- S100A11: (group enriched, 98.4 nCPM)
- S100A12: (cell type enriched, 1.6 nCPM)
- S100A4: (group enriched, 363.0 nCPM)
- S100A6: (cell type enhanced, 299.6 nCPM)
- S100A8: (cell type enriched, 38.2 nCPM)
- S100A9: (cell type enriched, 20.6 nCPM)
- S1PR1: (group enriched, 21.3 nCPM)
- S1PR4: (cell type enriched, 35.0 nCPM)
- S1PR5 (sphingosine-1-phosphate receptor 5): (group enriched, 42.3 nCPM)
- SACK1G: (cell type enhanced, 2.6 nCPM)
- SAMD3: (cell type enhanced, 671.8 nCPM)
- SAMD9: (cell type enhanced, 70.8 nCPM)
- SAMD9L: (cell type enhanced, 94.8 nCPM)
- SAMHD1 (SAM and HD domain containing deoxynucleoside triphosphate triphosphohydrolase 1): (cell type enhanced, 211.0 nCPM)
- SAMSN1: (group enriched, 405.5 nCPM)
- SAP25: (cell type enhanced, 24.9 nCPM)
- SASH3: (group enriched, 82.1 nCPM)
- SCML4 (Scm polycomb group protein like 4): (cell type enriched, 300.3 nCPM)
- SDR42E1: (cell type enhanced, 2.1 nCPM)
- SECTM1: (cell type enriched, 8.9 nCPM)
- SELL: (cell type enriched, 58.6 nCPM)
- SELPLG: (group enriched, 71.2 nCPM)
- SEMA4D: (group enriched, 361.0 nCPM)
- SEPTIN6: (cell type enhanced, 277.7 nCPM)
- SEPTIN9: (cell type enhanced, 231.8 nCPM)
- SERPINA1: (group enriched, 17.5 nCPM)
- SERPINB1: (group enriched, 49.3 nCPM)
- SGO1: (cell type enhanced, 2.4 nCPM)
- SH2B3: (cell type enhanced, 103.7 nCPM)
- SH2D1A: (cell type enriched, 4.7 nCPM)
- SH2D1B: (cell type enriched, 45.7 nCPM)
- SH2D2A: (cell type enriched, 48.7 nCPM)
- SH2D3A: (cell type enriched, 12.9 nCPM)
- SH2D3C: (cell type enhanced, 118.4 nCPM)
- SH3BGRL3: (cell type enhanced, 215.6 nCPM)
- SH3BP1 (SH3 domain binding protein 1): (group enriched, 46.3 nCPM)
- SH3BP2: (group enriched, 63.9 nCPM)
- SHISAL2A: (group enriched, 56.7 nCPM)
- SHKBP1: (cell type enhanced, 27.1 nCPM)
- SIGIRR (single Ig and TIR domain containing): (cell type enhanced, 79.6 nCPM)
- SIGLEC16: (group enriched, 1.5 nCPM)
- SIGLEC7: (group enriched, 7.7 nCPM)
- SIGLEC9: (group enriched, 10.7 nCPM)
- SINHCAF: (cell type enhanced, 53.1 nCPM)
- SIPA1: (group enriched, 49.5 nCPM)
- SIRPG: (group enriched, 24.2 nCPM)
- SIT1: (cell type enriched, 30.0 nCPM)
- SKAP1: (cell type enriched, 1622.2 nCPM)
- SLA: (group enriched, 174.4 nCPM)
- SLA2: (cell type enriched, 76.2 nCPM)
- SLAMF1: (cell type enriched, 89.2 nCPM)
- SLAMF6: (cell type enriched, 147.1 nCPM)
- SLAMF7 (SLAM family member 7): (cell type enriched, 94.0 nCPM)
- SLAMF8: (cell type enhanced, 2.3 nCPM)
- SLC11A1: (group enriched, 52.7 nCPM)
- SLC16A3 (solute carrier family 16 member 3): (cell type enhanced, 34.6 nCPM)
- SLC17A3 (solute carrier family 17 member 3): (group enriched, 1.2 nCPM)
- SLC17A9: (group enriched, 7.9 nCPM)
- SLC1A5: (cell type enhanced, 12.9 nCPM)
- SLC2A3: (cell type enhanced, 381.3 nCPM)
- SLC5A10: (cell type enhanced, 2.7 nCPM)
- SLC7A7: (group enriched, 28.6 nCPM)
- SLCO4C1: (cell type enhanced, 34.9 nCPM)
- SLFN11: (cell type enhanced, 46.9 nCPM)
- SLFN12: (cell type enhanced, 21.1 nCPM)
- SLFN12L: (group enriched, 317.1 nCPM)
- SLFN13: (group enriched, 37.3 nCPM)
- SLFN14: (cell type enhanced, 1.5 nCPM)
- SLFN5: (group enriched, 202.8 nCPM)
- SMC4: (cell type enhanced, 56.8 nCPM)
- SMCHD1: (cell type enhanced, 806.7 nCPM)
- SNX20: (group enriched, 26.8 nCPM)
- SOAT2: (group enriched, 6.4 nCPM)
- SOCS1: (cell type enriched, 41.0 nCPM)
- SP100: (cell type enhanced, 380.3 nCPM)
- SP110 (SP110 nuclear body protein): (cell type enhanced, 164.1 nCPM)
- SP140: (group enriched, 140.6 nCPM)
- SP140L: (cell type enhanced, 112.3 nCPM)
- SPATA32: (cell type enhanced, 2.1 nCPM)
- SPI1: (cell type enhanced, 53.1 nCPM)
- SPIB: (cell type enriched, 4.4 nCPM)
- SPINK2: (cell type enhanced, 4.1 nCPM)
- SPINT1: (cell type enhanced, 5.3 nCPM)
- SPN (sialophorin): (cell type enhanced, 1.3 nCPM)
- SPNS3: (group enriched, 10.3 nCPM)
- SPON2: (cell type enhanced, 161.0 nCPM)
- SQOR: (group enriched, 42.3 nCPM)
- SRGN: (group enriched, 433.6 nCPM)
- ST14: (cell type enhanced, 3.2 nCPM)
- ST3GAL1 (ST3 beta-galactoside alpha-2,3-sialyltransferase 1): (cell type enhanced, 214.1 nCPM)
- ST8SIA4: (cell type enhanced, 253.2 nCPM)
- STAP1: (cell type enriched, 11.3 nCPM)
- STAT4 (signal transducer and activator of transcription 4): (cell type enriched, 922.4 nCPM)
- STAT5A: (cell type enhanced, 37.2 nCPM)
- STAT6: (cell type enhanced, 85.0 nCPM)
- STING1: (group enriched, 32.0 nCPM)
- STK10: (cell type enhanced, 481.1 nCPM)
- STK17A: (group enriched, 423.3 nCPM)
- STK17B: (cell type enriched, 552.0 nCPM)
- STK26: (cell type enhanced, 72.5 nCPM)
- STK38: (cell type enhanced, 384.8 nCPM)
- STK4: (group enriched, 640.7 nCPM)
- STN1: (cell type enhanced, 78.5 nCPM)
- STX11: (group enriched, 40.6 nCPM)
- STXBP2: (group enriched, 31.6 nCPM)
- SUCLG2: (cell type enhanced, 376.6 nCPM)
- SULT2B1: (cell type enhanced, 6.7 nCPM)
- SUN2: (cell type enhanced, 212.9 nCPM)
- SYNE2: (group enriched, 689.5 nCPM)
- SYNGR2: (group enriched, 33.9 nCPM)
- SYTL1: (cell type enriched, 76.8 nCPM)
- SYTL3: (group enriched, 503.2 nCPM)
- TACC3: (cell type enhanced, 28.5 nCPM)
- TAGAP: (group enriched, 53.9 nCPM)
- TAP1: (cell type enhanced, 57.8 nCPM)
- TAPBP: (cell type enhanced, 182.6 nCPM)
- TBC1D10A: (cell type enhanced, 42.8 nCPM)
- TBC1D10C: (cell type enriched, 110.4 nCPM)
- TBX21: (cell type enriched, 70.5 nCPM)
- TC2N: (cell type enriched, 734.2 nCPM)
- TCAF2: (cell type enhanced, 6.7 nCPM)
- TCF19: (cell type enhanced, 5.7 nCPM)
- TCF7: (group enriched, 89.1 nCPM)
- TCIRG1: (group enriched, 44.5 nCPM)
- TCL1A: (cell type enriched, 3.1 nCPM)
- TDRD15: (cell type enhanced, 2.5 nCPM)
- TENT5C: (group enriched, 94.5 nCPM)
- TES: (cell type enhanced, 127.4 nCPM)
- TGFB1: (group enriched, 225.1 nCPM)
- TGFBI: (group enriched, 23.6 nCPM)
- TGFBR1: (cell type enhanced, 233.6 nCPM)
- TGFBR2: (group enriched, 407.5 nCPM)
- TGFBR3: (cell type enhanced, 297.7 nCPM)
- TGIF2: (cell type enhanced, 37.2 nCPM)
- THEMIS: (cell type enriched, 1445.6 nCPM)
- THEMIS2 (thymocyte selection associated family member 2): (cell type enhanced, 37.0 nCPM)
- TIGIT: (cell type enriched, 43.9 nCPM)
- TKTL1 (transketolase like 1): (cell type enhanced, 5.0 nCPM)
- TLDC2: (cell type enhanced, 3.6 nCPM)
- TLR8: (group enriched, 3.9 nCPM)
- TMC6: (cell type enhanced, 156.7 nCPM)
- TMC8: (group enriched, 229.7 nCPM)
- TMEM102: (cell type enhanced, 2.8 nCPM)
- TMEM131L: (cell type enhanced, 405.4 nCPM)
- TMEM140: (cell type enhanced, 34.8 nCPM)
- TMEM154: (group enriched, 52.9 nCPM)
- TMEM200A: (cell type enhanced, 60.8 nCPM)
- TMEM238: (cell type enhanced, 16.2 nCPM)
- TMEM273: (cell type enhanced, 31.0 nCPM)
- TMEM71: (cell type enhanced, 177.7 nCPM)
- TMIGD2: (group enriched, 13.2 nCPM)
- TMPRSS3: (group enriched, 3.4 nCPM)
- TMSB4X: (cell type enhanced, 852.6 nCPM)
- TNF: (group enriched, 17.3 nCPM)
- TNFAIP3 (TNF alpha induced protein 3): (cell type enhanced, 94.2 nCPM)
- TNFAIP8: (cell type enhanced, 654.8 nCPM)
- TNFRSF10A: (group enriched, 47.8 nCPM)
- TNFRSF13B: (cell type enriched, 2.2 nCPM)
- TNFRSF14: (cell type enhanced, 56.5 nCPM)
- TNFRSF18: (cell type enhanced, 9.0 nCPM)
- TNFRSF1A: (cell type enhanced, 78.7 nCPM)
- TNFRSF1B: (cell type enhanced, 246.6 nCPM)
- TNFRSF4: (cell type enhanced, 5.2 nCPM)
- TNFRSF8: (cell type enhanced, 6.9 nCPM)
- TNFRSF9: (cell type enriched, 7.0 nCPM)
- TNFSF14: (cell type enriched, 28.9 nCPM)
- TNFSF8: (group enriched, 56.9 nCPM)
- TNIP3: (cell type enriched, 44.6 nCPM)
- TNNI2: (group enriched, 2.2 nCPM)
- TNNT3: (cell type enriched, 1.5 nCPM)
- TOP2A: (cell type enriched, 3.8 nCPM)
- TOR4A: (group enriched, 6.9 nCPM)
- TPRG1: (cell type enhanced, 108.8 nCPM)
- TRABD2A: (cell type enhanced, 53.0 nCPM)
- TRAC: (cell type enriched, 258.3 nCPM)
- TRADD: (cell type enhanced, 26.6 nCPM)
- TRAF1: (cell type enriched, 77.4 nCPM)
- TRAF3IP3: (group enriched, 265.8 nCPM)
- TRAT1: (cell type enriched, 56.0 nCPM)
- TRAV13-1: (cell type enriched, 1.6 nCPM)
- TRAV13-2: (cell type enriched, 1.3 nCPM)
- TRAV17: (cell type enriched, 1.8 nCPM)
- TRAV19 (T cell receptor alpha variable 19): (cell type enriched, 1.4 nCPM)
- TRAV25 (T cell receptor alpha variable 25): (cell type enriched, 2.2 nCPM)
- TRAV29DV5: (cell type enriched, 2.1 nCPM)
- TRAV36DV7: (cell type enriched, 2.0 nCPM)
- TRAV4: (cell type enriched, 3.1 nCPM)
- TRAV6: (cell type enriched, 3.9 nCPM)
- TRAV8-2: (cell type enriched, 2.0 nCPM)
- TRBC1: (cell type enriched, 170.4 nCPM)
- TRBC2: (cell type enriched, 156.9 nCPM)
- TRBV28: (cell type enriched, 4.9 nCPM)
- TRBV5-6: (cell type enriched, 2.8 nCPM)
- TRDC: (cell type enriched, 39.7 nCPM)
- TREM1: (cell type enriched, 5.3 nCPM)
- TREML2: (cell type enriched, 1.2 nCPM)
- TRGC1: (group enriched, 75.5 nCPM)
- TRGC2: (group enriched, 126.1 nCPM)
- TRGV10: (cell type enriched, 19.1 nCPM)
- TRGV2: (cell type enriched, 5.4 nCPM)
- TRGV3: (cell type enriched, 2.5 nCPM)
- TRGV4: (cell type enriched, 5.0 nCPM)
- TRGV5: (cell type enriched, 5.8 nCPM)
- TRGV8: (cell type enriched, 3.8 nCPM)
- TRGV9 (T cell receptor gamma variable 9): (cell type enriched, 7.1 nCPM)
- TRIM14: (cell type enhanced, 106.7 nCPM)
- TRIM21 (tripartite motif containing 21): (cell type enhanced, 7.4 nCPM)
- TRIM22: (cell type enhanced, 156.4 nCPM)
- TRIM38: (cell type enhanced, 97.9 nCPM)
- TRIM56: (cell type enhanced, 99.1 nCPM)
- TRPV2 (transient receptor potential cation channel subfamily V member 2): (cell type enhanced, 37.1 nCPM)
- TSPAN32: (cell type enriched, 51.8 nCPM)
- TSPO: (cell type enhanced, 74.0 nCPM)
- TTC16 (tetratricopeptide repeat domain 16): (group enriched, 10.2 nCPM)
- TTC22: (cell type enhanced, 10.1 nCPM)
- TTC38: (cell type enhanced, 53.2 nCPM)
- TTC39C: (cell type enhanced, 497.5 nCPM)
- TXK: (cell type enhanced, 251.1 nCPM)
- TXNIP: (cell type enhanced, 699.6 nCPM)
- TYMP: (group enriched, 74.7 nCPM)
- TYROBP: (group enriched, 106.7 nCPM)
- UBALD2: (cell type enhanced, 66.4 nCPM)
- UBASH3A: (cell type enriched, 54.6 nCPM)
- UCP2: (cell type enhanced, 61.7 nCPM)
- UHRF1: (cell type enhanced, 11.3 nCPM)
- UNC13D: (cell type enhanced, 56.3 nCPM)
- UNC93B1: (cell type enhanced, 31.0 nCPM)
- VAMP8: (cell type enhanced, 37.8 nCPM)
- VASP: (cell type enhanced, 56.3 nCPM)
- VAV1: (group enriched, 143.0 nCPM)
- VDR: (cell type enriched, 11.3 nCPM)
- VNN1: (group enriched, 16.8 nCPM)
- VNN2: (group enriched, 19.4 nCPM)
- VPREB3: (cell type enhanced, 1.5 nCPM)
- VPS37B: (cell type enhanced, 80.8 nCPM)
- VSIG1: (cell type enhanced, 10.6 nCPM)
- VSIR: (cell type enhanced, 113.6 nCPM)
- VSTM1: (cell type enhanced, 2.3 nCPM)
- WAS: (group enriched, 54.4 nCPM)
- WIPF1: (cell type enhanced, 563.0 nCPM)
- WNT1: (cell type enhanced, 2.2 nCPM)
- XBP1: (cell type enhanced, 66.6 nCPM)
- XCL1: (cell type enriched, 29.0 nCPM)
- XCL2 (X-C motif chemokine ligand 2): (cell type enriched, 34.7 nCPM)
- YES1: (group enriched, 168.4 nCPM)
- ZAP70: (cell type enriched, 123.0 nCPM)
- ZBP1: (cell type enriched, 37.7 nCPM)
- ZBTB42: (cell type enhanced, 1.5 nCPM)
- ZBTB7B: (cell type enhanced, 19.5 nCPM)
- ZC3H12A: (cell type enhanced, 10.1 nCPM)
- ZC3H12D: (cell type enhanced, 18.6 nCPM)
- ZC3HAV1: (cell type enhanced, 410.9 nCPM)
- ZDHHC12: (cell type enhanced, 13.2 nCPM)
- ZFP36: (cell type enhanced, 109.7 nCPM)
- ZFP36L2: (cell type enhanced, 348.9 nCPM)
- ZFP57: (group enriched, 5.6 nCPM)
- ZNF101: (cell type enhanced, 24.9 nCPM)
- ZNF217: (cell type enhanced, 95.5 nCPM)
- ZNF267: (cell type enhanced, 56.2 nCPM)
- ZNF331: (group enriched, 167.2 nCPM)
- ZNF512: (cell type enhanced, 1.0 nCPM)
- ZNF600: (cell type enhanced, 54.6 nCPM)
- ZNF683: (cell type enriched, 46.4 nCPM)
- ZNF80 (zinc finger protein 80): (cell type enriched, 7.2 nCPM)
- ZNF831: (cell type enhanced, 222.0 nCPM)
- ZPLD1: (cell type enhanced, 6.0 nCPM)

Gene class: Elevated expression in leukocyte (brain cell type)
